myelodysplasia
Homo sapiens, Harmonizome dataset GeneRIF Biological Term Annotations

Myelodysplastic syndromes are a class of syndromes which involve ineffective production (or dysplasia) of the myeloid class of blood cells.. A clonal hematopoietic disorder characterized by dysplasia and ineffective hematopoiesis in one or more of the hematopoietic cell lines. The dysplasia may be accompanied by an increase in myeloblasts, but the number is less than 20%, which, according to the WHO guidelines, is the requisite threshold for the diagnosis of acute myeloid leukemia. It may occur de novo or as a result of exposure to alkylating agents and/or radiotherapy. (WHO, 2001) (Experimental Factor Ontology, EFO_0000198)

Set type: biological term
Association: gene-biological term associations from literature-supported statements describing functions of genes
Measurement: association by literature curation

Genes (22):
CD177, RUNX1, NGF, DAPK1, FOXP1, ATRX, TNFSF9, HFE, HMGA2, TIMP2, CEBPA, NPM1, ID1, SRP72, GATA2, TGFB1, TERC, JAK2, CDKN2B, CSF3R, MECOM, TNF
